# ectodermal dysplasia 4

Organism: Rattus norvegicus
Source: Rat Genome Database disease ontology annotations
Evidence codes: ISO sequence orthology

A pure hair and nail ectodermal dysplasia that has material basis in homozygous or compound heterozygous mutation in the KRT85 gene on chromosome 12q13.13.

Genes annotated directly (1):
- Krt85 (keratin 85): ISO from OMIM; ISO from ClinVar PMID:25741868

Identifier: DOID:0111658
Synonyms: ECTD4; ectodermal dysplasia 4, hair/nail type; KRT85-RELATED CONDITION
Parent terms: is a autosomal recessive disease; is a pure hair and nail ectodermal dysplasia
